Organism: Mus musculus (genes given as human orthologs)
Source: Harmonizome dataset MPO Gene-Phenotype Associations
Set type: phenotype
Association: gene-phenotype associations from phenotyping studies of knockout mice
Measurement: association by various assays depending on phenotype

Genes (63):
- ADAM22 (ADAM metallopeptidase domain 22)
- AIRE (autoimmune regulator)
- ARSA (arylsulfatase A)
- ATP8A2 (ATPase phospholipid transporting 8A2)
- BACE1 (beta-secretase 1)
- C3AR1 (complement C3a receptor 1)
- CANX (calnexin)
- CD19 (CD19 molecule)
- CD300LF (CD300 molecule like family member f)
- CD4 (CD4 molecule)
- CD86 (CD86 molecule)
- CD8A (CD8 subunit alpha)
- CISD2 (CDGSH iron sulfur domain 2)
- COQ9 (coenzyme Q9)
- CP (ceruloplasmin)
- CX3CR1 (C-X3-C motif chemokine receptor 1)
- CXCL10 (C-X-C motif chemokine ligand 10)
- DST (dystonin)
- EDARADD (EDAR associated via death domain)
- EEF1A2 (eukaryotic translation elongation factor 1 alpha 2)
- EIF2B5 (eukaryotic translation initiation factor 2B subunit epsilon)
- FA2H (fatty acid 2-hydroxylase)
- FAS (Fas cell surface death receptor)
- FASLG (Fas ligand)
- FGD4 (FYVE, RhoGEF and PH domain containing 4)
- FIG4 (FIG4 phosphoinositide 5-phosphatase)
- GALC (galactosylceramidase)
- GARS1 (glycyl-tRNA synthetase 1)
- GJB1 (gap junction protein beta 1)
- GJC3 (gap junction protein gamma 3)
- HLA-A (major histocompatibility complex, class I, A)
- HSPG2 (heparan sulfate proteoglycan 2)
- IFNB1 (interferon beta 1)
- KIF14 (kinesin family member 14)
- LAMA2 (laminin subunit alpha 2)
- LAMC1 (laminin subunit gamma 1)
- LGI4 (leucine rich repeat LGI family member 4)
- LITAF (lipopolysaccharide induced TNF factor)
- LPIN1 (lipin 1)
- MAG (myelin associated glycoprotein)
- MBP (myelin basic protein)
- MGAT5B (alpha-1,6-mannosylglycoprotein 6-beta-N-acetylglucosaminyltransferase B)
- MPZ (myelin protein zero)
- NDRG1 (N-myc downstream regulated 1)
- NPC1 (NPC intracellular cholesterol transporter 1)
- PEX7 (peroxisomal biogenesis factor 7)
- PITPNA (phosphatidylinositol transfer protein alpha)
- PLP1 (proteolipid protein 1)
- PMP22 (peripheral myelin protein 22)
- PRF1 (perforin 1)
- PSAP (prosaposin)
- PTPRE (protein tyrosine phosphatase receptor type E)
- SCARB2 (scavenger receptor class B member 2)
- SCN8A (sodium voltage-gated channel alpha subunit 8)
- SCYL1 (SCY1 like pseudokinase 1)
- SLC12A6 (solute carrier family 12 member 6)
- SLC17A5 (solute carrier family 17 member 5)
- STMN1 (stathmin 1)
- TENM4 (teneurin transmembrane protein 4)
- TERT (telomerase reverse transcriptase)
- TPP1 (tripeptidyl peptidase 1)
- UGT8 (UDP glycosyltransferase 8)
- VPS54 (VPS54 subunit of GARP complex)

Gene set: demyelination
A loss of myelin from the internode regions along myelinated nerve fibers of the peripheral nervous system. (Human Phenotype Ontology, HP_0011096)
Link: http://www.informatics.jax.org/searches/Phat.cgi?id=MP:0000921
